Organism: Homo sapiens
Source: ChEA3 tissue library, lung
Content: genes co-expressed with the factor in samples of this tissue

Co-expressed genes (300):
PSMB1, PEX3, POLR2G, PSMA2, MRPL22, BUD31, OCIAD2, COXFA4, STYXL1, GTF3A, WDR83OS, THYN1, DPY30, NGDN, PSMC2, CAPZA2, UQCC4, TCEAL1, MRPL36, MDH1, SNRPC, NDUFB9, NEDD8, NDUFA13, PSMA1,
TMEM216, METTL5, VTA1, MRPL13, TBCC, RNF113A, HIKESHI, ZNF706, RPP21, PSMD10, NUBP1, TMEM205, PSMB3, C1GALT1C1, RPL36AL, TFPT, NCBP2AS2, DAD1, SAAL1, PSPHP1, PAK1IP1, MRPL34, PDCD6, ALG5, ASF1A,
ISCA2, PSME2, EIF6, C11orf98, PSMC1P1, ELAC1, MRPL39, SRP14, NDUFA1, POLR2K, PRDX2, HSPE1-MOB4, PPIAP21, EEF1E1, GMDS, RPL7P32, SDHAF3, RPL7P6, TXNL1, MRPL54, MRPS24, NOSIP, TGDS, UNC50, POP4,
TRAPPC2B, GEMIN7, METTL23, SDHD, SNRPD2, ATP5PO, UQCRQ, MTERF3, MICOS13, MRPL50, RPP40, RP11-208G20.2, POLR1F, MT-CYB, H3-3B, COA3, PMS2P10, PSMB9, TMEM179B, PSMA7, ATRAID, MDP1, CCDC167, PFDN1, RPF2,
TRAPPC4, LL22NC03-80A10.6, PSMA3, BEX5, DGUOK, SRPRB, MRPL27, ZNF815P, ZNRD2, PSMG3, NXT1, RP11-64K7.1, EXOSC8, C19orf53, TIMM21, PSMD13, MRPL21, NDUFAB1, PDCL3, NDUFB3, LSM6, ANAPC13, UCHL3, ARL4A, MRPS12,
TP53RK, SAYSD1, MRPS9, ARL16, PSMB5, RP11-178C3.1, UQCR11, CNOT7, SLC25A5, EIF3M, BEX2, TMEM147, PDZD11, MRPS7, PSMB6, YAE1, QDPR, TXNDC9, SKP1, PSMA5, COMMD8, TMEM230, GPN1, BNIP1, STAG3L4,
COMMD5, OTUB1, SDCBP, AL022067.1, NUDCD2, ABRACL, CIAO2A, ATP5MC1, MRPL1, ADIRF, NAA20, ATG4AP1, LCMT1, NDUFB7, SUPT3H, DCAF13, TAF9, RP11-270C12.3, ANAPC10, DGCR6L, EXOSC1, TRIAP1, POLR1H, TSG101, CHMP2A,
CDK2AP2, CLIC1, TIMM23, PIGH, AIMP2, SBDSP1, SLC67A1-AS, COX6B1, MRPL55, YIF1A, DUSP23, ELOF1, NDUFS8, AK6, RP11-345J4.5, TRMT112, MRPS28, NDUFC1, BLVRA, CFAP20, NDUFB6, BIK, PYURF, LSM2, SPCS2,
TAF7, CYB561D2, PTS, SEPTIN7, MRPS14, BUD23, CHCHD7, HINT2, SBDS, GGCT, MRPL32, NDUFB10, BANF1, COPS8, MRPS31, NR2C2AP, FAM27B, ERAL1, SELENOH, RIOK2, NDUFA8, RP11-391L3.5, IFTAP, FAM32A, ABT1,
LAGE3, DBNDD2, MRPL15, PET100, ZNG1B, MRPS26, IL13RA2, NDUFA11, NDUFB8, HAUS1, ST7, NME1, COMMD3, ECE2, PIH1D1, RP11-240B13.2, MRPS18C, TBCB, CSNK2B, FRG1JP, PSENEN, RPL7P47, NOP16, KRT10-AS1, EXOSC5,
RP11-646D13.1, MTHFS, SFT2D1, HAUS7, COPE, CNBP, TMEM208, TMED1, PSMF1, TMEM126B, GLRX2, PSMC4, TMEM267, ATP5F1C, METTL18, MRPL40, MRFAP1L1, RP11-111K18.1, TEFM, YIPF1, ERCC8, TRAPPC6A, HIGD2A, ARL2, PIGC,
NDUFS3, GADD45GIP1, TBP, PLAAT4, REXO2, UQCRFS1, PRSS3, NOL7, XPA, GGPS1, OSTC, C11orf58, ORC5, FDX2, PDCD2L, CH17-13I23.3, RP4-583P15.14, MYDGF, UMAD1, CFAP298, ATPSCKMT, MRPL18, RPL36AP45, VPS25, DCPS

Transcription factor: ZSCAN16 (zinc finger and SCAN domain containing 16)
